Gene list: ATF7IP
Species: Homo sapiens
Database: Harmonizome dataset Pathway Commons Protein-Protein Interactions
Description: activating transcription factor 7 interacting protein. ATF7IP is a multifunctional nuclear protein that associates with heterochromatin. It can act as a transcriptional coactivator or corepressor depending upon its binding partners (summary by Liu et al., 2009 [PubMed 19106100]).[supplied by OMIM, Nov 2010] (NCBI Entrez Gene Database, 55729)
Link: http://www.ncbi.nlm.nih.gov/gene/55729
Set type: interacting protein
Association: protein-protein associations from low-throughput or high-throughput protein-protein interaction data
Measurement: association by data aggregation

Genes (79):
SREBF2, NRF1, EPG5, MED4, STBD1, UBE2I, GMEB1, RRBP1, ACTG1, MBD1, LAMA5, RPS3A, COL4A2, FLNB, KRT7, PAPPA, SUMO3, DISC1, SPTBN1, GTF2E1, UBC, PRSS8, ERCC3, DMTF1, DNM2,
GTF2F1, MCAM, A2M, PIAS3, MACF1, POLR2C, RPL8, STRN, PSG3, HEYL, CDH11, CADM1, HSPG2, AP1B1, CSPG4, SECISBP2L, GTF2E2, ACTB, ZBTB6, ERCC2, QRICH1, TTC3, PLEKHB2, FLT4, PKD1,
SETDB1, PML, SP1, ZNF518A, SLC12A4, TRIP12, PEX6, CEP250, NPR1, HLA-B, GTF2H1, SMAD4, SUMO2, NOMO1, POLR2A, ZNF350, MRI1, KIF13A, POLR2G, POLR2D, LUC7L2, SVEP1, LAMA4, PCDH1, LAMC1,
PAPPA2, CREB1, SENP3, SUSD1
